Organism: Homo sapiens
Source: Harmonizome dataset PID Pathways
Set type: pathway
Association: protein-pathway associations from curated pathways
Measurement: association by literature curation

Genes (13):
- AREG (amphiregulin)
- BTC (betacellulin)
- EGF (epidermal growth factor)
- EGFR (epidermal growth factor receptor)
- ERBB2 (erb-b2 receptor tyrosine kinase 2)
- ERBB3 (erb-b2 receptor tyrosine kinase 3)
- EREG (epiregulin)
- HBEGF (heparin binding EGF like growth factor)
- HSP90AA1 (heat shock protein 90 alpha family class A member 1)
- NRG2 (neuregulin 2)
- NRG3 (neuregulin 3)
- NRG4 (neuregulin 4)
- TGFA (transforming growth factor alpha)

Gene set: ErbB receptor signaling network
Link: http://public.ndexbio.org/#/network/2c26d51f-6192-11e5-8ac5-06603eb7f303
